Disease: muscular dystrophy-dystroglycanopathy type B2
Species: Homo sapiens
Database: Rat Genome Database disease ontology annotations
Description: A muscular dystrophy-dystroglycanopathy type B that has material basis in homozygous or compound heterozygous mutation in the POMT2 gene on chromosome 14q24.3.
Identifier: DOID:0112380
Synonyms: congenital muscular dystrophy-dystroglycanopathy with impaired intellectual development, type B2; congenital muscular dystrophy-dystroglycanopathy with mental retardation, type B2; congenital muscular dystrophy, POMT2-related; MDDGB2; MUSCULAR DYSTROPHY-DYSTROGLYCANOPATHY (CONGENITAL WITH IMPAIRED INTELLECTUAL DEVELOPMENT), TYPE B, 2; MUSCULAR DYSTROPHY-DYSTROGLYCANOPATHY (CONGENITAL WITH INTELLECTUAL DISABILITY), TYPE B2
Parent terms: is a autosomal recessive disease; is a muscular dystrophy-dystroglycanopathy type B; is a intellectual disability
Evidence codes: IAGP association of genotype and phenotype

Genes annotated directly (1):
- POMT2 (protein O-mannosyltransferase 2): IAGP from OMIM; IAGP from ClinVar PMID:15894594; IAGP from ClinVar PMID:17576681; 6 more
